Organism: Danio rerio
Source: FishEnrichr library GO Biological Process GeneRIF Predicted zscore
Set type: genes predicted for the term from their co-expression with genes already linked to it

Genes (100):
gar1, wee1, tbx16, msgn1, plrg1, vox, snw1, hspb1, snu13b, etv4, slc16a1b, ncaph, ttk, ctnna1, id1, cyp26a1, ror2, hcfc1a, cdh1, smad5, apela, ephb4b, mapk14a, alcamb, ddx39ab,
aurka, ryk, nusap1, ctcf, sfrp1a, cdt1, cenpw, foxi1, pcna, sox19a, utp25, dkc1, sae1, gpc4, arf5, cdk2, hdac1, tor1, ddx27, pip5k1aa, sox3, ncapd2, slc43a1a, wnt5b, selenoh,
foxh1, rarab, sulf1, pard6gb, esco2, arf1, chd7, uhrf1, asb11, dhfr, cdx4, racgap1, pou5f3, fgfr1a, sp5l, her7, smo, dvl2, fbl, metap2b, dtl, ssrp1a, nolc1, nipblb, snai1a,
ruvbl2, eif4ebp3l, ezh2, amotl2a, gspt1l, prpf8, wls, ruvbl1, tp53, rac1a, ccne1, cnot8, tdgf1, akap12b, vangl2, bmp2b, nucleolin, sall4, ajuba, itga5, vrtn, smarca4a, mych, ccnd1, elavl1a

Set: axis elongation (GO:0003401)
